GO term: phosphatidylinositol-4-phosphate binding
Species: Rattus norvegicus
Database: Gene Ontology annotations
Description: Binding to phosphatidylinositol-4-phosphate, a derivative of phosphatidylinositol in which the inositol ring is phosphorylated at the 4' position.
Identifier: GO:0070273
Parent terms: is a anion binding; is a phosphatidylinositol phosphate binding
Aspect: molecular function
Evidence codes: IBA biological aspect of ancestor; IDA direct assay; IEA electronic annotation; ISO sequence orthology; ISS sequence or structural similarity

Genes annotated directly (15):
- Plekha8 (pleckstrin homology domain containing A8): enables, ISS; IEA; ISO
- Mbl1 (mannose binding lectin 1): enables, IDA PMID:9315725
- Snx3 (sorting nexin 3): enables, ISS; ISO
- Mbl2 (mannose binding lectin 2): enables, IDA PMID:9315725
- Pla2g4a (phospholipase A2 group 4A): enables, ISS; ISO
- Gsdmc (gasdermin C): enables, IBA
- Snx5 (sorting nexin 5): enables, IDA PMID:16487940
- Nlrp3 (NLR family, pyrin domain containing 3): enables, ISS; IEA; ISO
- Gsdmdl1 (gasdermin D like 1): enables, IBA
- Dab2ip (DAB2 interacting protein): enables, ISS; ISO
- Gsdma (gasdermin A): enables, IBA
- Golph3l (golgi phosphoprotein 3-like): enables, IEA; ISS; IBA; ISO
- Plekha5 (pleckstrin homology domain containing A5): enables, IBA; IEA; ISO
- Jph2 (junctophilin 2): enables, ISS; IEA; ISO
- Golph3 (golgi phosphoprotein 3): enables, IEA; ISS; IBA; ISO

Genes annotated directly: enables, IEA; ISO (9):
Sh3pxd2a Arfip2 Osbp Arfip1 Sh3pxd2b Osbpl5 Osbpl8 Rubcnl Plekha3

Genes annotated directly: enables, ISO (11):
- Sestd1 (SEC14 and spectrin domain containing 1)
- Cert1 (ceramide transporter 1)
- Lancl2 (LanC like glutathione S-transferase 2)
- Snx24 (sorting nexin 24)
- Pla2g4e (phospholipase A2, group IVE)
- Rs1 (retinoschisin 1)
- Obscn (obscurin, cytoskeletal calmodulin and titin-interacting RhoGEF)
- Washc2c (WASH complex subunit 2C)
- Gsdmd (gasdermin D)
- Sap30l (SAP30-like)
- Plekhf1 (pleckstrin homology and FYVE domain containing 1)
